GO term: lead ion binding
Species: Sus scrofa
Database: Gene Ontology annotations
Description: Binding to lead (Pb) ions.
Identifier: GO:0032791
Parent terms: is a metal ion binding
Aspect: molecular function
Evidence codes: IEA electronic annotation

Genes annotated directly (2):
- PLSCR1 (phospholipid scramblase 1): enables, IEA
- PLSCR3 (phospholipid scramblase 3): enables, IEA
